Gene set: Stenotrophomonas maltophilia
Species: Homo sapiens
Database: Enrichr library Rare Diseases AutoRIF ARCHS4 Predictions
Set type: genes associated with a disease
Resource: https://amp.pharm.mssm.edu/geneshot/

Genes (200):
A1CF, AADAC, ABCB4, ABCD1, ABCG8, ACAA1, ACADVL, ACOX2, ACP2, ACSL1, ACSM5, ADH1A, ADH1C, ADH6, AFM, AGT, AGXT, AKR1C4, ALB, ALDH4A1, AMBP, ANG, ANGPTL3, ANXA11, AOX1,
APCS, APOA5, APOC1, APOC2, APOC3, APOC4-APOC2, APOH, ARG1, ARHGEF10L, ARHGEF11, ASGR2, ASL, BAAT, BCL3, C1QC, C1RL, C1S, C2, C3, C3P1, C4A, C4B, C4BPA, C6, C8A,
C8B, C9, CD68, CEBPB, CERS2, CES1, CFB, CFH, CFHR2, CFHR5, CHMP4B, CLCN7, CPB2, CREG1, CTSA, CTSB, CTSD, CTSZ, CYP27A1, CYP2C8, CYP2C9, CYP2D6, CYP2E1, CYP2J2, CYP4A11,
CYP4F2, CYP8B1, DPYS, EPHX1, ESRRA, F11, F13B, F2, F7, F9, FCGRT, FGA, FGB, FGL1, FTCD, FURIN, G6PC1, GAA, GJB1, GLYCTK, GRINA, GRN, GYS2, H6PD, HAO1,
HAO2, HGD, HP, HPD, HPN, HPR, HPX, HRG, HSD17B6, IL13RA1, INHBC, ITIH1, ITIH3, ITIH4, KNG1, LAMP1, LDHD, MAN2B1, MAOB, MAPKAPK2, MAT1A, MBL2, MGAT1, MST1, MTND4P20,
NAGLU, NINJ1, NR1H4, NR1I2, NUCB1, OAF, OGFR, ORM1, ORM2, OSGIN1, OTC, PAH, PC, PCK2, PLEKHM2, PLG, PNPLA6, PON1, POR, PROC, PRODH2, PSAP, RAB5C, RP4-608O15.3, RP5-966M1.6,
RXRA, SAA4, SDF4, SDS, SEC16B, SELENOP, SEPHS2, SERPINA1, SERPINA11, SERPINA4, SERPINC1, SERPIND1, SERPINF2, SERPING1, SIRPA, SLC15A3, SLC22A1, SLC22A7, SLC25A47, SLC28A1, SLC2A2, SLC38A10, SLC38A3, SLC66A2, SLCO1B1,
SLCO2B1, SPSB1, SQOR, STEAP3, TDO2, TGOLN2, TICAM1, TMBIM1, TMEM127, TMEM176A, TMT1A, TNIP1, TOM1, TPCN1, TPP1, UGT1A4, UGT2B10, UGT2B4, UGT2B7, UNC93B1, UROC1, USF2, VNN1, VTN, XXBAC-BPG116M5.17
